MP_INCREASED_SPLEEN_B_CELL_FOLLICLE_SIZE
Mus musculus, MSigDB 2026.2.Mm, Mammalian Phenotype Ontology

larger than normal size of the B cell follicles in the spleen

Exact source: MP:0014347

Members (5):
Fen1, Gpc3, Trex1, Rel, Mfge8
